GO term: triose-phosphate isomerase activity
Species: Bos taurus
Database: Gene Ontology annotations
Description: Catalysis of the reaction: D-glyceraldehyde 3-phosphate = dihydroxyacetone phosphate.
Identifier: GO:0004807
Parent terms: is a intramolecular oxidoreductase activity, interconverting aldoses and ketoses
Aspect: molecular function
Evidence codes: IBA biological aspect of ancestor; IEA electronic annotation; ISS sequence or structural similarity

Genes annotated directly (1):
- TPI1 (triosephosphate isomerase 1): enables, IEA; ISS; IBA
